Organism: Mus musculus
Source: MSigDB 2026.2.Mm, GO biological process

Members (25):
- Ybx1 (Y box protein 1)
- P4hb (prolyl 4-hydroxylase, beta polypeptide)
- Il2rg (interleukin 2 receptor, gamma chain)
- Stip1 (stress-induced phosphoprotein 1)
- Btk (Bruton agammaglobulinemia tyrosine kinase)
- Pdia3 (protein disulfide isomerase associated 3)
- Il7 (interleukin 7)
- Hspd1 (heat shock protein 1 (chaperonin))
- Crkl (Crk like proto-oncogene, adaptor protein)
- Hnrnph1 (heterogeneous nuclear ribonucleoprotein H1)
- Rad23b (RAD23 homolog B, nucleotide excision repair protein)
- Jak3 (Janus kinase 3)
- Atp5f1b (ATP synthase F1 subunit beta)
- Eno1 (enolase 1, alpha non-neuron)
- Stat1 (signal transducer and activator of transcription 1)
- Gipc1 (GIPC PDZ domain containing family, member 1)
- Stat5a (signal transducer and activator of transcription 5A)
- Hmgb1 (high mobility group box 1)
- Jak1 (Janus kinase 1)
- Il7r (interleukin 7 receptor)
- Lsp1 (lymphocyte specific 1)
- Atic (5-aminoimidazole-4-carboxamide ribonucleotide formyltransferase/IMP cyclohydrolase)
- Fosl2 (fos-like antigen 2)
- Tslp (thymic stromal lymphopoietin)
- Hdgf (heparin binding growth factor)

Gene list: GOBP_RESPONSE_TO_INTERLEUKIN_7
response to interleukin-7
Exact source: GO:0098760
